Organism: Homo sapiens
Source: SMPDB, Enrichment Map gene sets

Genes (47):
ABCC8, ABCC9, ADRB1, ALG10B, ATP1A1, ATP1A2, ATP1A3, ATP1A4, ATP1B1, ATP1B2, ATP1B3, ATP1B4, ATP2A2, CACNA1C, CACNA1G, CACNA1H, CACNA2D2, CACNB1, CHRM2, DLG1, FXYD2, HCN4, KCNA5, KCND3, KCNE1,
KCNE2, KCNH2, KCNIP2, KCNJ11, KCNJ2, KCNJ3, KCNJ4, KCNJ5, KCNJ8, KCNK1, KCNQ1, PLN, PRKACA, PRKAR1A, RYR2, SCN5A, SLC8A1, SNTA1, SNTB1, SNTB2, TPM1, TPM2

Pathway: Nebivolol Action Pathway
Identifier: SMP0000366
